Gene list: Prelimbic area, layer 5
Species: Mus musculus (genes given as human orthologs)
Database: Harmonizome dataset Allen Brain Atlas Adult Mouse Brain Tissue Gene Expression Profiles
Set type: tissue
Association: gene-tissue associations by differential expression of gene across tissues
Measurement: gene expression by in situ hybridization

High expression (633):
ADGRF1, DOC2A, EPHB6, ELP5, MAP3K10, TUBGCP2, AP4E1, VPS4B, CCDC185, SLC30A10, HCFC2, IMP4, IL11RA, MARS2, ATP6V0C, INTS15, OXLD1, TMEM63C, ADGRL1, SNX10, PGK1, GINS1, LYPD8, ETF1, PODN,
GATA1, ZMYND15, SPACA4, FGF17, DPYS, FER, SYNGR1, TPPP, TMEM74, PIANP, OTUD4, NUDT16, CDH10, BBS1, IKZF3, IPO5, SNAI3, CORT, SAG, OSTM1, CNRIP1, PAK1IP1, CDK2AP2, GNB1, SLC43A3,
TYSND1, P3H2, BAK1, OR10W1, LDLRAD4, KBTBD12, NT5C, SETDB1, DIP2B, ARPC3, RMP64, EFCAB6, UBN1, PPME1, IPO7, ATP2B3, WNT7B, NEB, NSD3, COG3, UXT, MED13L, CFAP90, VAPA, MPZL3,
NOL4, CDH11, LDHA, CTTNBP2NL, HIVEP1, ATL1, XTBD1, TBC1D24, FFAR3, ST6GAL2, PUM1, LACTB2, BMP3, TRAK2, PACS1, RTL6, HIGD1C, BRME1, CHD1L, WNT7A, TMEM238, SPOCK1, RNF224, MYL4, ZNF839,
DKK3, ABCA13, VPS29, DECR2, PCCA, KLHDC1, TMEM50A, SSNA1, BTRC, SMNDC1, PEX26, THAP7, ESF1, CFP, AIPL1, SCN2A, PXMP4, GRK6, TRIM21, PGAM5, WDR48, GFRA2, VHL, PCNX2, SUSD5,
FRRS1L, SHC2, KAT7, RPS19BP1, KRT12, CFAP251, SMAP1, ARID3B, LTK, GLI3, SORCS1, SLC35F5, UBQLN4, AFG2A, EVI5, CDK13, CASC3, ATP5MK, RAB33B, DCUN1D3, PMEPA1, CCDC125, UBE2K, SYF2, SLC2A8,
YWHAB, IGSF21, MBTPS2, SGTB, CARNMT1, CTNNA2, RGS11, PABPC5, DPY19L1, TMEM240, UQCC6, RIOX1, SFT2D1, RTN4RL2, ECHDC2, COL12A1, GTF2H3, FMO2, RNF217, CHD1, LDB2, RAB26, DXO, DSG3, FAM234B,
CCNJ, MED11, UMODL1, BLTP3B, GNPDA2, JADE2, AGBL3, SLC16A8, MBIP, HERC4, MESP1, CRYL1, KIF21B, VPS35, PTEN, KLHL20, CLEC1A, SYP, NEDD9, OPN1LW, BRK1, NCKAP1, DKKL1, MTERF2, JPT1,
GRB2, TMEM121, SERPINA12, ZMAT2, PHF24, GOLM2, MBD3L1, NFE2L1, TRUB2, AHDC1, CHKA, PALM3, SQOR, FRMPD4, OR2T6, GPATCH1, DTX4, STMN1, RNF186, TTC38, MARCHF9, CRKL, SLC39A10, GNAI1, NACC1,
SHISA5, KRT34, GRM3, VIPR1, AP3M2, CHSY3, WWOX, SLC25A16, SLC26A3, AIP, ZMYM2, TGM6, FARP1, PCLO, CCDC124, SMAD9, PPP2R2C, HPRT1, GPATCH2L, MMP7, YPEL1, CREG2, LCMT2, EVC, PROM2,
PDGFC, B3GALT2, LINGO1, RIBC2, BMP2, KLHL12, DMXL2, NARS2, NLGN1, MAP6, LARGE1, SLC25A44, RASAL1, KNOP1, CDK2, NDST3, AGBL4, CLEC4A, LOC100506944, COPS7A, SHOC1, LY9, RILPL2, TBX2, INTS7,
GRIK3, SNTA1, ABI1, MEIOB, SLCO1A2, ABHD17A, DLG5, LYZL4, TEDC1, LOC646862, AURKC, MKRN3, RGS12, PPP3R1, CYBA, AZIN1, CD22, FAM117B, B3GALT1, MYSM1, NME1, CRADD, PRDM4, DYNLL1, CDC26,
MBD2, LMAN1L, MMP1, PPM1K, MGME1, FAM91A1, SPRED2, PALMD, ADNP, AUNIP, PTPRH, PTP4A3, TSHR, RUMY1, ATP6V0D1, SNX13, CTC1, FBXL2, PLEKHM3, SEMA4B, UBE2B, FUBP3, CHST7, AKT3, SEC61B,
JRKL, ALDOA, BLVRB, AIMP1, KCNMB4, PUSL1, PIGH, CRISP1, PRSS33, WDR19, CSMD1, SERINC1, CSE1L, ADAM10, SH3BGRL3, SYN2, TSLIG3B, TBC1D14, OR51I2, CLTC, OGA, PKP4, TOX, DNAH14, PPT1,
FBXO48, SATB2, DDX28, STK40, XPC, DENND1A, SYT16, UBE2D3, OXR1, SHMT2, SNCA, CRABP1, PSMC2, NEIL2, SYK, SCARF2, TFR2, TJP1, RAB5C, MOCOS, HS3ST2, INTU, CERCAM, ZNF292, PEX11G,
EMC2, SPATA31G1, PPIL1, MAP1LC3A, TECPR2, KCTD17, RGS9BP, SNX7, FAM124A, NEIL1, SV2B, SMURF2, CSNK1A1, RHOT2, KRT80, WIPI2, WDR47, FZD6, TULP3, KRIT1, ASB7, CABIN1, OSBPL2, KLHL10, PUS7,
RELCH, SREBF2, PRICKLE1, MIB1, KIAA1217, SLC49A4, CDYL2, ASAP1, RAPH1, PYGM, USP37, C4orf17, NOXRED1, PPP1R21, ACBD5, ITSN2, SUB1, ITPKC, CLEC18B, NCOR1, SDK2, PFDN4, PLEKHA3, NRN1L, POLR2D,
COPZ1, CHIC2, EID1, XPNPEP1, ZNF407, KAT2A, RNF144A, FIGLA, FAR1, NT5C3A, KREMEN1, NOPCHAP1, USP34, RPL7L1, TNNC1, CSGALNACT1, KIAA1549L, HPGD, TCOF1, SEC61A2, NDUFC2, QTGAL, ATF1, ZNF846, FBXW4,
SIRT7, IPO11, TMEM95, UTP18, SAMD12, ERCC1, SLCO6A1, H2AC15, ABI2, GNG12, KCNH3, DHX16, GMPR, AQP8, FMN2, UTP25, LEMD3, CPSF1, ETV5, LAMA4, IL1RN, ARNT2, GALR3, SLC25A29, CCNY,
CLP1, FAM131B, KLHL34, MTIF3, HPSE2, DUSP2, ARHGAP32, FOXJ2, LMLN, LANCL2, RHOU, MRM2, SHBG, PKN1, HSPBP1, RUNX2, MORN4, RAB7A, CHMP7, NCBP2, COLEC10, SRPK1, DLGAP2, XPO5, TRMT9B,
DYM, ADCY2, MSRB2, ZNF287, NIBAN1, TPD52, SCHIP1, METTL3, XDH, RALA, FOSB, SEC11A, PER3, EXT2, MEFV, CYB5A, THRB, KCNT2, SCAMP5, SUSD4, PDPK1, AGPS, KLHL2, RANBP9, DNAJC13,
RPE, SHLD2, CENPH, PRSS12, CCL17, CSTF2T, KCNK4, CDKL3, CAP2, TBK1, KPNA4, SF3B1, DNMT3L, RAP2A, DHX9, DAPP1, TMEM200A, SEPTIN9, CNTN1, ISM1, RBBP9, CYCS, ENDOU, NEUROG2, PHRF1,
TSPAN5, ACO1, MTMR1, KCNG1, NSG2, MTMR12, TBC1D19, BTBD10, PNRC2, PCDH10, CYB5R4, AK9, RAD50, STRN4, CWC25, TNFRSF13C, PAX1, VPS45, KRT15, CXCL12, SLC36A1, GNG4, DMAC1, SRR, SPEM2,
YY1, USP14, HIVEP3, CEP68, SYT17, SHISA4, TNKS2, LSS, GNL2, B3GNT1, CDON, LIN54, RABEP1, IGSF8, PSME4, XRRA1, LEP, DAZ2, TPR, METTL9, ACTN1, USF1, LZTFL1, GAREM1, TMEM64,
LYPD6, TCP1, UQCC4, WDCP, PRDM15, PSMA1, KIF20A, SLF1, ABHD14A, CCAR2, MMD, PEBP1, DEDD, TSKU, ADRA1D, MRPS18C, TMEM247, SSTR4, ME3, FBXW9, NCALD, PTPRN2, POLR2H, LRRC41, ANKRD33B,
ZNF365, CHN1, CEP162, FAM171B, MLLT11, SERTAD1, RIPOR1, MTARC2

Low expression (628):
P2RY1, GCNT3, CFAP43, BIRC7, PLA2G7, FOXR2, MICU2, APOE, G6PC2, ZDHHC12, TMIGD1, CFD, FBXO5, PRLR, BLOC1S5, CALML4, BMP15, OSMR, ATP5PF, DSCAM, TMT1B, DPY19L4, ALDOC, MMP28, GLUL,
ENPP1, VDR, WNT1, RWDD4, TSPAN9, GCKR, C5, FBLN5, SLC6A9, FKBP14, ATP1A4, CCDC169-SOHLH2, HES6, ZNF358, GPR84, CLEC6A, OR10C1, CCDC127, PALM2AKAP2, SELENOP, COX6B2, HMGCS2, DTX3L, GFI1B, C5AR1,
VWA5B1, SNRNP25, DLX5, EPHX3, PDC, ATP1B2, CARNS1, PTGDS, PARP16, STMN4, FAF1, A1CF, RAN, PLTP, FGF1, NLRP5, HEMK1, DRC9, KLRD1, DBI, PRR5L, LAMA1, SNED1, COX10, TPP1,
ENGASE, PAPLN, PAPOLA, HMG20B, ATAD2, TSSK2, KMT5C, NAAA, SLCO4A1, INTS9, NAGA, COX18, PRELP, SARNP, SLAIN1, SPINT1, CLDN8, KRT8, TRIM71, ASAH2, BCL2L12, GLIS3, CATSPERB, ARFIP1, UNC119,
PUM3, GUCY2F, RETN, TTLL3, BPIFB2, SFXN4, RHOD, JADE1, ABRACL, PHKB, ZG16, ZNF423, ITGB4, TRAF3IP3, TKFC, DTD2, ORAI1, ABHD14B, DLX3, PRMT7, PTTG1IP, SDSL, MEX3A, GINS4, PACSIN2,
ERP44, BLMH, DOK7, CST3, EIF4G2, NEU2, GPR37L1, DCXR, SLC19A1, G3BP1, FRG1, PRR15, FAM178B, SLC4A4, CLEC12B, SEZ6L2, IGF2BP1, ST8SIA6, SH3BP1, IRF9, NFKBIE, ABHD3, TMEM204, GJC3, LPIN3,
PCDH9, PHLDA1, TMEM38B, GLP1R, LRRC32, WFDC1, CIAO1, EVA1A, GPS2, TTC34, AAMDC, AFP, PSMD4, INPP5F, SLC34A2, GJA1, TMPRSS6, INPP4B, NUDT21, VMO1, RAF1, RGS10, APP, PDE6D, CHDH,
CBR1, DDX51, PHLDB1, TMEM267, ORC3, COMMD5, FN1, CDKN2D, SLC22A8, ID4, KIFC1, APBB1, PTPDC1, TKTL2, RHOG, CYP2S1, QKI, NXPH4, WNT10B, OLIG1, ZFP37, DUS1L, BTN1A1, POMC, SLC28A2,
CHCHD5, ACSS3, TANC1, CYP26B1, SOFU1, NUP37, NECTIN4, CAT, CLIC6, ADGRE1, EML6, GPLD1, MRPS24, DPF2, SHCBP1L, VWA1, OR56A3, TMEM80, ADAMTS4, OLFML1, MCAT, NGDN, PRR32, ZNF667, HSPB1,
P2RY13, ZNHIT6, SERINC5, SIAH3, EPHA1, VWF, TTC12, LYG1, CROT, MROH9, EXOSC3, TERF2IP, CSRP1, RSPO3, EPHB4, NFX1, OR51A7, MCF2, CPSF3, KIZ, STMN3, ARL9, RBPMS2, UBLCP1, ATP11C,
ASPH, MAP3K6, YWHAZ, TNS1, ITIH2, MCRIP2, CFAP57, PGLYRP1, NAT8, CDH23, CENPQ, CCDC78, BANF2, SDR9C7, POLA1, SCN11A, TNFRSF21, PLCE1, CACHD1, MEPE, KRT25, CEP57L1, SNCB, ATP1A2, FNTA,
LRRC1, ADM, ZNF346, NXT2, HAS3, NCS1, BSG, NCR1, CCDC187, RBMS3, PIGZ, CBR3, LTB4R, ARMH4, RNF185, LMTK3, RAB30, PPOX, CATSPER1, UBE2R2, TMEM11, ARHGAP22, MPZ, GNAS, GNB2,
CYP1A2, WFDC9, MAD2L1, PARD3, TMEM41A, TBC1D2B, ADCY4, ERMAP, FCGBP, PEG10, SIGMAR1, ITGA1, IRGM, RPS24, DCDC2, GAS1, LIM2, GPR142, OR52H1, C11orf65, TSFM, OR13D1, SOX10, ABCC1, ARID1A,
IL23A, IFTAP, TYW1, TSC22D1, ZDHHC20, POU2AF2, KPTN, PHACTR2, SNIP1, GCAT, TMEM150B, MAEL, IGFBP2, AGA, GLTP, AMDHD1, SLC2A5, RCAN3, DACH1, KANSL3, MAPK8IP2, CENPF, CDH22, ACSL3, HPS6,
PSAP, CIMIP4, CLU, ITGA6, KIF13B, TMC8, POU2AF1, FANCE, LMO2, FASTKD4, IVD, PLP1, RABEP2, CLDN11, ELOVL5, TMEM220, PTPRB, TST, FAM227B, LDOC1, CASTOR1, IGF2BP3, IGF2BP2, NDST4, ZFAND2B,
C2CD4A, UGP2, SHROOM4, CD248, MRPS5, PAM16, PLEKHG3, F2R, AGMAT, NOTCH3, SLC25A33, TPRG1L, ANK1, MAP2, FSD2, SEMA6A, NMUR1, PAPSS2, FRMD4A, GREB1, KAZALD1, MNS1, EIF2AK4, ANKRD33, CDH17,
PKP1, RGS3, CARHSP1, SLC2A1, INSRR, VSX1, BORA, ANKRD16, TFB1M, FMOD, CEP164, SLC35G1, ZNF235, CACNA2D4, NLRP3, DCDC1, TMEM126B, C3, MYH11, ATP5F1A, ADSS1, FSHB, BCAN, MRPL39, ME2,
FGFR3, HMOX2, BBS2, MCM5, IRAK1, TMEM125, IL10RB, VCAM1, BTG1, PNPLA7, PROKR2, RCBTB2, SCX, NHEJ1, SPICE1, LSM4, DYDC1, IGFBP7, REEP4, CCDC22, STIM1, HIRIP3, LAMB2, NACC2, GPR157,
RGS1, ZIC2, FA2H, CSRNP1, CFAP52, MT-ND3, SSR3, CARD9, ZIC3, MAP2K6, TTR, MRPL20, REN, GABRG1, IL6ST, BTD, GGN, PFKFB1, PDGFRB, CASP14, ARV1, PARP4, HECTD2, ANKRD29, SLC7A13,
SMG9, EHD2, PJVK, FRMD4B, EDN3, PATZ1, MTSS2, TRMO, PTPRCAP, IQSEC3, CD81, ARHGAP24, BCAM, ADAMTSL4, STK32A, GRIN2D, FOXD3, SKIDA1, SEC31B, LY6G5B, PLAU, DHRS3, MORN3, GCGR, CLDN5,
UBQLNL, VLDLR, EFCAB14, MTSS1, PTGIR, PCSK1N, GBP4, FOXP3, IFNAR1, NR1H3, SPARC, TAF4B, IL33, CANT1, MAP4K4, DNLZ, FXYD1, KANK2, TATDN2, OCA2, TTYH2, OLIG2, RASSF9, SLC17A6, CBY3,
DEPDC1B, LTBP3, PLLP, ABCA2, LATS2, GABPB2, COL9A3, PHKG1, LYZ, TAS2R41, APOBR, RPL12, TTC39A, AQP4, SLC35G2, ACYP2, MRPL58, FAM199X, HOXA9, HGSNAT, LRRC49, ALKBH2, RANBP6, KIF5B, DONSON,
CSRP3, SLC35A3, HDAC1, FRRS1, LIG1, IAPP, APPL2, TEKT5, SMTN, PRRX2, AVPI1, KANK4, NEK4, PTGR2, USP54, LEMD2, ANKRD53, FBLN1, RBCK1, GLRA4, WASHC4, SLC29A1, CACNB2, CDH26, DUSP26,
RNASE6, DDX5, ACTA1, MRPL51, UBN2, NKAIN1, HABP2, TNNI1, PTGIS, NIPSNAP3A, BPIFC, CD36, CCDC137, CHD4, SLC16A4, SGCG, NHERF2, PCDHGC3, DAAM2, C6orf136, TRAF2, HTRA2, IFT52, OR52B2, PLK1,
TRAPPC3L, RASSF8, TNS2, FRMPD1, SMIM19, PDK3, MRGPRF, NYNRIN, QDPR, CCNK, NR4A2, PLA2G4D, CEP152, UTP6, TDRD9, PPP1R13B, MTUS1, CA14, EI24, COQ6, USH1C, MUC20, STAT1, E2F6, VIM,
SMC1B, ACSL6, SLC7A6OS
